Organism: Mus musculus
Source: MSigDB 2026.2.Mm, Mammalian Phenotype Ontology

Members (12):
- Ap1m2 (adaptor protein complex AP-1, mu 2 subunit)
- Cftr (CF transmembrane conductance regulator)
- Ctnnb1 (catenin beta 1)
- Glp2r (glucagon-like peptide 2 receptor)
- Mex3a (mex3 RNA binding family member A)
- Prkdc (protein kinase, DNA activated, catalytic polypeptide)
- Ptgs1 (prostaglandin-endoperoxide synthase 1)
- Slc6a4 (solute carrier family 6 (neurotransmitter transporter, serotonin), member 4)
- Stx2 (syntaxin 2)
- Ten1 (TEN1 telomerase capping complex subunit)
- Tert (telomerase reverse transcriptase)
- Tigar (Trp53 induced glycolysis regulatory phosphatase)

Gene list: MP_ABNORMAL_SMALL_INTESTINAL_CRYPT_CELL_PHYSIOLOGY
any functional anomaly of the cells that make up the tubular intestinal glands found in the mucosal membranes of the small intestine
Exact source: MP:0010156
